# RELB (RELB proto-oncogene, NF-kB subunit)

Organism: Homo sapiens
Source: ChEA3 tissue library, muscle
Content: genes co-expressed with the factor in samples of this tissue

Co-expressed genes (300):
NFKB2, BCL3, NFKBIE, TNFAIP2, ICAM1, NFKB1, CD83, TRAF3, SLC2A6, TNFRSF18, ZNF469, TNFAIP3, NINJ1, BDKRB1, CLIP2, RELA, IFNGR2, CXCL2, DRD4, CSRNP1, TICAM1, TRIM47, ZC3H12A, KLF16, RHOG,
ZSWIM4, SHB, NFKBIA, CEBPD, JUNB, TGFB1, TMEM184B, LMF2, DNAJB1, GRINA, SLC25A22, CDR2L, C11orf96, GNB2, P4HB, ZNF598, CD276, MFHAS1, SBNO2, TBC1D10A, PPP1R18, SCARF2, SNAI1, MEX3D, SELE,
FURIN, ASPHD1, TNFRSF10B, FNDC11, CDC42EP5, R3HDM4, SLC52A2, CBARP, HIVEP3, EHD1, SPHK1, JUND, PRMT2IP, PIEZO1, IL11, RIPOR1, LIF, CLCF1, HSPA1B, TFE3, PRRX2, NPPC, RAB11FIP5, STX5, FOSL1,
LRRC8A, PLD2, LPCAT1, ZDHHC18, IER5L, PTGES, RCE1, IMPDH1, KDELR1, TMEM214, MBOAT7, HS3ST3B1, COTL1, TTLL8, PLK3, TLNRD1, MAP1S, CPNE8, FKBP10, ATF3, CSNK1G2, SNAPC2, PHLDA2, ADORA2A, UCN2,
EBI3, ZDHHC8, SPSB1, NCLN, ITPRIP, HSPA1A, CSF1, PPP1R15A, SLC35C1, NUAK2, AP2A1, KCTD11, MED15, PRKCD, RASSF1, RPL29P19, PRAF2, ARFGAP1, GMEB2, ZFP36, XPO6, TRAF4, RIPK2, FJX1, RAB43,
PIM1, DLGAP3, SACK1G, SPATA2L, ERF, ARHGDIA, INAFM1, ACD, MOGS, KLHL17, MIER2, PLOD3, SKI, NACC1, TMEM59L, TPRA1, LRRC15, GAS2L1, FSCN1, EFHD2, PPRC1, AMPD2, ABL1, CARD11, RAB35,
CYP2S1, RNF145, PRKD2, SEC16A, HMGA1, MGAT1, SLC35A2, BET1L, PUSL1, SLC10A3, MFSD12, SNAPC4, CTU1, CANT1, SERPINH1, ZNF804A, HDAC7, POFUT2, TRIM8, YIPF3, CMIP, REEP4, YIF1A, FXYD5, SHISA5,
F8A2, PCNX3, CIB1, ARSI, C1QTNF12, FBXL6, ZNF581, CKAP4, P3H3, TGIF1, COL6A2, PRR7, MYO9B, BATF3, TAFA5, RGS19, ALG3, CAPN15, SF3A2, DLG4, SLC39A14, FOXD1, EVX1, CDC42EP4, CLSTN3,
PGLS, TRPV4, PISD, HM13, ELF4, BAIAP2, NDUFB4P11, AC018755.16, C17orf107, TNFRSF1A, SLC75A1, CEP170B, SLC9A1, ZC3H7B, TSPO, YIF1B, RAVER1, C11orf24, APBA2, DAXX, CHSY1, SEC24A, SH3PXD2B, CCDC85B, TATDN2,
GATA2, GATAD2A, CDR2, ZFPL1, CYBA, COLGALT1, TENT4A, B4GALT1, SH3GL1, ZYX, SH3BP1, ARHGEF3, VAV2, FOXC2, SDF4, ATP13A1, NXT1, NFKBIZ, CAPN5, TMEM115, SRM, P3H1, PXDN, NLGN2, ADAM15,
GNA12, MMP17, TMEM54, C17orf100, KLF2, MAP3K11, RABAC1, DGKQ, ISLR, SRXN1, TNFRSF4, SCAMP4, VASN, CREB3L1, SEPTIN9, SERP1, KLF6, GRIN2D, AP5Z1, CACNG7, SLC39A1, BBC3, SLC39A2, DUSP2, TPBG,
PRKCSH, SLC38A12, TLE3, GNAI2, RPS6KA4, ELOVL5, RRBP1, ETS1, ELK1, FOXF1, TRIP6, JOSD1, ARHGEF1, RPUSD1, ECE1, PI4K2A, SH3BGRL3, XBP1, MYDGF, CTDP1, CREB3, RIN1, UBE2J2, LRRC41, YRDC
